Ankylosing spondylitis
Homo sapiens, DisGeNET, curated associations

UMLS: C0038013
Class: Disease or Syndrome

Associated genes (11):
- HLA-B (major histocompatibility complex, class I, B): score 0.50; CTD; 3 papers
- ERAP1 (endoplasmic reticulum aminopeptidase 1): score 0.50; CTD; 4 papers
- ANTXR2 (ANTXR cell adhesion molecule 2): score 0.50; CTD; 2 papers
- IL23R (interleukin 23 receptor): score 0.50; CTD; 2 papers
- CARD9 (caspase recruitment domain family member 9): score 0.44; CTD; 1 papers
- ANO6 (anoctamin 6): score 0.41; CTD; 1 papers
- IL12B (interleukin 12B): score 0.40; CTD; 1 papers
- RUNX3 (RUNX family transcription factor 3): score 0.37; CTD; 1 papers
- TBKBP1 (TBK1 binding protein 1): score 0.34; CTD; 1 papers
- PTGER4 (prostaglandin E receptor 4): score 0.33; CTD; 1 papers
- IL1R2 (interleukin 1 receptor type 2): score 0.32; CTD; 1 papers
